Transcription factor: ZBTB18 (zinc finger and BTB domain containing 18)
Species: Homo sapiens
Database: ChEA3, ARCHS4 co-expression library
Content: the 300 genes whose expression follows the factor's most closely across public RNA-seq samples

Co-expressed genes (300):
GABRD, CBLN3, CAMKK2, KIAA0513, PRR35, CPLX2, KCNJ9, CADM3, PPFIA4, GABRA6, TMEM151B, GAS7, NRXN2, PHYHIP, NDRG4, FAM131B, GABBR1, KIF5A, MTURN, SLC12A5, SNAP91, HPCAL4, STX1B, FAIM2, MDGA1,
PPP3R1, RBFOX1, ADCY1, CBLN1, DIRAS2, DNM1, ANK2, DLG4, SNCB, KCNA2, SLC17A7, ADAM22, TMOD2, NAPB, BRSK1, SV2B, MPPED1, CBX7, ATP1A3, SLC8A2, CLSTN1, SCAMP5, PSD3, RIMS3, CAMK2B,
GRM4, SYN1, KCNC1, GNAO1, STXBP1, SYP, PKD1, PACSIN1, KIF1A, TPPP, SYNGR1, CALM3, NDRG2, TUBB4A, PPP2R2C, SPTAN1, RUNDC3A, CAMK2A, IQSEC3, SYN2, NCS1, SH3GL2, CLVS2, MAPK8IP3, CLSTN3,
YWHAG, RAB6B, DNAJB2, MAP1A, B3GAT1, THRA, SEPTIN3, CLIP3, KIF1B, SLC6A17, DNAJC6, CA11, CEND1, CADM2, GDI1, ATP2B2, IDS, SNAP25, FAM168A, BSN, RPH3A, IQSEC1, SYT2, MAPT, CDK5R1,
MAPRE3, NPTX1, ADAM11, TRIM2, STMN3, MAPK8IP2, RAB3A, ATP2B3, KNDC1, PRRT2, NXPH3, RIMS1, CPLX1, KBTBD11, CNTNAP1, KCTD2, TIAM1, SCN2A, DLGAP1, SRCIN1, PREPL, ZIC1, CLCN4, SULT4A1, ARHGEF25,
PHF24, GRIN2C, MAPK8IP1, MEF2C, SV2A, GRIN1, VAMP2, TEF, BRSK2, TLE5, GPR158, MCF2L, KCNQ2, KIF3C, KCNT1, SPOCK2, CALN1, SCN2B, JPH3, SEPTIN4, SCN1B, RBFOX3, KIAA1549L, PRKAR1B, RNF112,
ATP9A, PTPRD, JPH4, CORO2B, SPTBN2, AGAP2, PDZD4, PNMA8B, UNC13A, NMNAT2, APBB1, LMTK1, NAP1L2, NCDN, CALM1, DOCK3, LGI3, WSCD2, DIRAS1, CRTC1, DAB2IP, PPP1R9B, ARHGAP21, KCNC3, ATP1A2,
LYNX1, AK5, FAT2, SNPH, OLFM1, MTSS2, AKT3, DCLK1, CADPS2, ACAP3, CNKSR2, PAFAH1B1, MBP, NDFIP1, KCNA1, PIANP, RAPGEF4, DLG2, UNC5A, RASGRF1, CDH22, NYAP1, SYT11, SPTBN4, KIF5C,
PPP3CB, MAP2, PPP2R5B, NPTXR, PI4KA, CHL1, PIP5K1C, TTBK1, IQSEC2, DYNLL2, CACNG7, CTNND2, SHC3, CAMKK1, CADM4, SCRN1, ABCA2, MYO5A, ATP1B2, TMEM59L, ASPNAT, KCNJ12, CLASP2, QKI, RAPGEF5,
CAMK4, ATXN7L3, ATP8A1, KLC2, CAMTA2, ADGRL1, KALRN, ENO2, MTCL1, FUT9, CNTN1, CDKN1B, NFIX, PSD, EPB41L1, TOM1L2, AKAP11, PNMA2, GALNT17, HAPLN4, RAB11FIP4, FAM219A, SATB2, ARNT2, NSG2,
NCAM1, LMTK3, SCN4B, WASF3, ABR, PAQR6, AGAP1, APLP1, APBA1, HECTD4, NGEF, SKI, RTN3, MGAT3, ADD1, GOLGA7B, RIMS4, RTN4, PPFIA3, UNC13C, VSNL1, SEPTIN5, WDFY3, GABBR2, CAMK2N1,
FBXO41, LONRF2, ATP6V1G2, MYT1L, KIFC2, GPR162, SEPTIN8, PLEKHB1, DNM3, RASSF2, ADGRB2, PRKCZ, SCN8A, PITPNM3, FRMPD4, SIRPA, GNB1, DMTN, SLC6A7, KCNK9, GUCY1A2, LRRC4B, GABRG2, CAMKV, NRGN
